PMC5928080-41467 2018 4092 MOESM6 ESM.xlsx-diff Expressed mRNAs Total onl-Supplementary Data 3 mRNAs Differentially Expressed In Total RNA Fractions Of Control And YBX1 Depleted Cells YBX1
Homo sapiens, Enrichr library Rummagene transcription factors

Study: PMC5928080
Set type: gene sets mined from supplementary tables of open-access papers
Resource: https://rummagene.com/

Genes (35):
SAPCD2 GAS2L3 STAC CAMK2B TOP2A BUB1B ANPEP CDCA5 CENPP MTSS1 UNC5A NOG NPNT CDC20 DDIAS SLC43A3 SOCS1 FANCB LMNB1 PGBD5 NRSN1 PCDHGC5 HOPX CDC6 MAD2L1
SYT7 ADAMTS7 EOMES NCAPG CDC25A UBE2C ALOX15B MYOCD NDC1 TNFSF15
